Relations of Homo sapiens TPGS2 in MSigDB transcription factor motif sets, through Pathway Commons

TPGS2 has its expression controlled by EGR1; EGR2; EGR3; EGR4; FOXO4; HNF4A; PAX5; TCF3; YY1.